3-hydroxyacyl-CoA dehydratase activity
Caenorhabditis elegans, Gene Ontology annotations

Catalysis of the reaction: a 3-hydroxy-fatty acyl-CoA = a (2E)-enoyl-CoA + H2O.

Identifier: GO:0018812
Parent terms: is a enoyl-CoA hydratase activity
Child terms with annotated genes: (2E)-enoyl-CoA hydratase activity (2)
Aspect: molecular function
Evidence codes: IBA biological aspect of ancestor; IEA electronic annotation; ISS sequence or structural similarity

Genes annotated directly (4):
- hpo-8 (Very-long-chain (3R)-3-hydroxyacyl-CoA dehydratase hpo-8): enables, IBA
- maoc-1 (MaoC-like domain-containing protein): enables, IEA; ISS PMID:20176933
- R10E4.9 (Very-long-chain (3R)-3-hydroxyacyl-CoA dehydratase): enables, IBA
- ech-6 (putative enoyl-CoA hydratase, mitochondrial): enables, IEA
